# cerebrotendinous xanthomatosis

Organism: Drosophila melanogaster
Source: Alliance of Genome Resources disease annotations
Evidence codes: IEA electronic annotation

A xanthomatosis that is characterized by a deficiency in the production of the bile acid, chenodeoxycholic acid that has material basis in homozygous or compound heterozygous mutation in the CYP27A1 gene, which encodes sterol 27-hydroxylase, on chromosome 2q35.

Associated genes (9):
- Cyp12d1-d (Cytochrome P450 12d1 distal): implicated via orthology, IEA based on CYP27A1 (Hsa)
- Cyp12d1-p (Cytochrome P450 12d1 proximal): implicated via orthology, IEA based on CYP27A1 (Hsa)
- Cyp12e1 (Cytochrome P450 12e1): implicated via orthology, IEA based on CYP27A1 (Hsa)
- Cyp12a4 (Cytochrome P450 12a4): implicated via orthology, IEA based on CYP27A1 (Hsa)
- Cyp12a5 (Cytochrome P450 12a5): implicated via orthology, IEA based on CYP27A1 (Hsa)
- Cyp49a1 (Cytochrome P450 49a1): implicated via orthology, IEA based on CYP27A1 (Hsa)
- Cyp12c1 (Cytochrome P450 12c1): implicated via orthology, IEA based on CYP27A1 (Hsa)
- Cyp12b2 (Cytochrome P450 12b2): implicated via orthology, IEA based on CYP27A1 (Hsa)
- Cyp301a1 (Cytochrome P450 301a1): implicated via orthology, IEA based on CYP27A1 (Hsa)

Identifier: DOID:4810
Synonyms: cerebral cholesterinoses; cerebral cholesterinosis; cerebrotendinous xanthomatoses; cholestanol storage disease; CTX; Van Bogaert Scherer Epstein disease
Parent terms: is a lipid metabolism disorder; is a xanthomatosis
